Organism: Macaca mulatta
Source: Gene Ontology annotations
Aspect: molecular function
Evidence codes: IEA electronic annotation

Genes annotated directly (1):
- HTR4: enables, IEA

Further genes annotated to more specific terms (5):
A0A1D5QXE5, HTR3A, HTR3B, HTR3C, HTR3E

GO term: serotonin receptor activity
Combining with the biogenic amine serotonin and transmitting a signal across a membrane by activating some effector activity. Serotonin (5-hydroxytryptamine) is a neurotransmitter and hormone found in vertebrates and invertebrates.
Identifier: GO:0099589
Parent terms: is a transmembrane signaling receptor activity
Child terms with annotated genes: serotonin-gated monoatomic cation channel activity (5)
